ceramide transport
Aspergillus nidulans FGSC A4, Gene Ontology annotations

The directed movement of ceramides into, out of or within a cell, or between cells, by means of some agent such as a transporter or pore. Ceramides are a class of lipid composed of sphingosine linked to a fatty acid.

Identifier: GO:0035627
Parent terms: is a lipid transport; is a nitrogen compound transport
Child terms with annotated genes: ER to Golgi ceramide transport (4); ceramide 1-phosphate transport (1)
Aspect: biological process
Evidence codes: IBA biological aspect of ancestor

Genes annotated directly (1):
- ANIA_03147 (GLTP domain-containing protein): involved in, IBA

Further genes annotated to more specific terms (4):
ANIA_02757, ANIA_03424, ANIA_09149, svf1
